# lipoprotein catabolic process (GO:0042159)

Organism: Homo sapiens
Source: miEAA, GO Annotations indirect mature

microRNAs (9):
- hsa-miR-16-5p
- hsa-miR-1908-5p
- hsa-miR-199a-3p
- hsa-miR-199a-5p
- hsa-miR-26b-5p
- hsa-miR-335-5p
- hsa-miR-339-5p
- hsa-miR-484
- hsa-miR-503-5p
